negative regulation of Wnt signaling pathway (GO:0030178)
Caenorhabditis elegans, WormEnrichr library GO Biological Process 2018

Set type: genes annotated to a Gene Ontology biological process

Genes (10):
apr-1, axl-1, eel-1, frk-1, gsk-3, mig-1, plr-1, pry-1, sfrp-1, unc-37
